# PBK

Organism: Homo sapiens
Source: Harmonizome dataset KEA Substrates of Kinases
Set type: kinase
Association: substrate-kinase associations from low-throughput or high-throughput phosphoproteomics data
Measurement: association by data aggregation

PDZ binding kinase. This gene encodes a serine/threonine protein kinase related to the dual specific mitogen-activated protein kinase kinase (MAPKK) family. Evidence suggests that mitotic phosphorylation is required for its catalytic activity. The encoded protein may be involved in the activation of lymphoid cells and support testicular functions, with a suggested role in the process of spermatogenesis. Overexpression of this gene has been implicated in tumorigenesis. Alternative splicing results in multiple transcript variants. [provided by RefSeq, Jul 2013] (NCBI Entrez Gene Database, 55872)

Genes (7):
- GPSM2 (G protein signaling modulator 2)
- H3C1 (H3 clustered histone 1)
- MBP (myelin basic protein)
- PBK (PDZ binding kinase)
- PRC1 (protein regulator of cytokinesis 1)
- PRDX1 (peroxiredoxin 1)
- TP53 (tumor protein p53)

Link: http://www.ncbi.nlm.nih.gov/gene/55872
